# NCIH1651

Organism: Homo sapiens
Source: Harmonizome dataset CCLE Cell Line Gene Expression Profiles
Set type: cell line
Association: gene-cell line associations by differential expression of gene across cell lines
Measurement: gene expression by microarray

disease: adenocarcinoma; non-small cell lung cancer (Cell Line Ontology, CLO_0008008)

High expression (277):
TM4SF20 ALPG FAM201A ZNF208 UTP6 POLR2C ZNF257 COPRS SLCO6A1 GUCY1A2 CHIA GALT ZNF14 SPSB2 CNST DECR2 CRISPLD1 NUBP2 UBAP2 NPY6RP ARHGAP28 GLYCTK NIPA1 HIBADH HAUS3
GLRX2 RPL13P5 CIAPIN1 ZNF630 LOC730098 ABHD4 AASS POU5F2 KCNJ8 KIF25-AS1 TRIM15 ZNF430 ARL13B TRIP4 NAA60 ST7 PGP GPKOW OR2H2 CUL2 COQ9 LOC648987 DNAJA3 HOXC12 HOXC13
IDO2 LOC100507537 TIGD2 TNFRSF1A MAPK9 TCP11L1 UBAP1 ECI1 IGDCC4 CHD1L C5 AKR1E2 EME1 ARX ZNF675 SLC7A6OS RSPRY1 DOK4 ASPA BET1L ARL2BP CDCA3 SDR39U1 ABCC9 LSAMP-AS1
MLF2 MAOB RNF121 CPLANE1 GPC6 CDC73 CNTN6 SGCZ TENT4B RNF4 VSTM2L SELENOW NMRAL1 PPP1R11 RHBDL1 DCTN3 SHB GZMH CMC2 METTL26 DCAF10 MTARC1 SLC5A2 STAM STAU2
SPEF2 SLC12A3 TRIM39 HSD17B10 SLC46A2 CFAP91 PCED1B TAX1BP1 COL28A1 FAAP24 CNTN4 LGI2 MAGED1 LOC100506172 STAG3L4 PDE8B UBN1 SMYD4 SNF8 FAM120C PGCKA1 ZNF248 ATP5MC1 AQP4 SLC35A2
UCP1 ANKRD37 DHRSX ITGAD GKN2 KLB CDH12 ZNF81 BCO2 PACS1 FSCB RNF214 DNAAF11 TFE3 PAWR WWC3 LOC100268168 DIO3OS HINT2 NME3 STX18 FANCG C16orf89 PIGB ATP9A
BRMS1L RANBP17 MYO1E BPIFA2 USP25 WNT2 F10 PRKAB2 CACNA1H APOO RYR2 RO60 ATXN10 PSAPL1 PCDH8 ZBTB35 EPB41L5 TFG PLCE1 SLC49A4 MYO9A INTS8 ACOX3 POLR3C MFAP1
CREB3 NUP35 ROGDI RAB18 HCG18 UBE4A KRT4 DNAJC10 ORC6 SIRT3 LOC100127974 S100A10 FGL1 CLCNKB SLIT3 HAGH LOC100506870 GLIS2 MIPOL1 CLDN17 MAGEB2 AHCYL2 AQP11 FOLR1 ACOT9
ABCA8 PROC ZNF174 TUFT1 HEATR5A TMEM70 ZNF214 GPATCH1 DAPK2 E4F1 TAC1 APOH CFAP44 EEF1A2 SYBU OR2K2 UBD PFN4 TRAM1 PHEX CPS1 FAM13A CALCOCO2 ZNF626 TTC17
CENPL RFX6 NCOA7 SFXN1 TTC27 FAM177A1 ARHGAP42 PLA2G1B TMED6 CEP164 LACTB2 DNAH11 LOC151760 LAMA1 TNNC1 ATOSA ASB3 CSTPP1 GTF2A2 CCER1 NPY LRRC59 ABCA13 CABYR CFL2
GLYR1 TEX11 TOR1B C15orf32 S100A7A SEMA5B JTB ADGRG2 USP3 C8orf76 DKFZP434A062 ACAT1 UEVLD VEPH1 THAP10 KRT27 COL4A4 METTL1 OLAH HOXB13 NUDT16L1 NKX2-5 FAM120AOS USP5 SYNGR4
AMN CENPO

Low expression (255):
H3-3B, SLC22A13, ZBTB22, NFX1, IL4, CYB561D1, HTR2A, MSMB, PRPSAP1, CALHM3, NCBP3, VMA21, MMGT1, GIMAP7, ADNP2, PTPN11, DDX5, EPB42, MTMR4, ABRAXAS2, RPL13A, INTS5, MED13, BAG5, TMIGD2,
ZFP91, ZBTB33, LRRFIP1, COX4I2, EEF1A1, ZRANB1, CIPC, KAT5, LINC01963, ARLN, EPG5, AIMP1, NAALADL2, PPP2R2D, RAB7A, LOC339685, CLK1, CCR3, EIF4EBP2, H4C2, AREL1, ETFRF1, SNIP1, NCCRP1, PYROXD1,
BRD10, STEEP1, ZNF511, C2orf69, DMAC1, GNAO1-AS1, KCNJ10, BCL2, NONO, IL36G, PSMA3-AS1, VPS4B, TMEM174, LOC100652999, BSDC1, ELL, MTA1, EEF1AKMT2, SAV1, WRNIP1, SLC39A2, TXLNA, MICALL1, SCAF4, HELZ,
KDSR, LYSET, TRDV3, ATP13A3, TMX3, MARCHF9, COIL, INTS6-AS1, RPL38, HYCC2, BUB3, FAM169BP, STPG4, EXTL1, CHURC1, CHD2, GPBP1L1, GBP6, DCAF7, TSSK4, KDM4C, SAP18, HDAC5, ZNF628, TOPORS,
FGF5, TTC41P, TAF1, HNRNPUL2, BRWD3, ASMT, RBMX2, MAX, CPNE9, TMEM59, TRPV5, PGBDF, RPS6, MED29, GRHL2, ELSPBP1, ZNF428, FOXJ3, SEMA7A, GJB1, BTBD1, ZBTB9, IER3IP1, OR8G2P, GML,
NEK9, AKIRIN1, PADI4, CDK5R1, PPP4R3A, BCAP31, RABGEF1, TYR, HLF, RPL4, PA2G4, AGO1, IGHV4-34, SPP2, TRAPPC10, LINC01554, ADRA2C, UBE3A, ZBTB1, CRP, DAO, GPATCH2L, NRDC, MACF1, WDR11,
GDF5, SPTLC2, RLIM, DDX1, TRAV22, TAS2R16, LHX4, OR5AK4P, ALG13, TMEM167A, MMP27, TBC1D2B, CKM, CSDE1, AGGF1, BRD2, WDR36, DKFZp451B082, PRAP1, LOC100506107, IRGQ, SRSF5, CALR, INTS2, ZDHHC20,
C19orf73, H2BC13, TSLIG3B, ALDH16A1, MTRES1, SOS2, TMEM86B, RPL15, BARX2, NFATC2IP, HK2, PDILT, APRG1, VBP1, SMU1, XIAP, PLG, OGT, IREB2, MORN3, UBE2D3, NOSIP, PIKFYVE, SPTLC3, FBRS,
ZBTB7A, APPBP2, FERMT3, PPP4C, CARNS1, MTF1, CPNE3, CDC37L1, HMGN4, FEM1C, KCNS2, C17orf58, UBE2G2, B3GAT1, LOC100506331, EPCIP, MEX3C, PGK1, PRSS27, XRCC5, MRPS21, MTMR1, CYP2E1, TMED1, MYSM1,
SLC18A2, TRIP6, FAM163A, SNX16, VSTM1, MAPK1IP1L, ALKBH2, PLCXD1, GARIN2, ZNF485, KCTD18, TCAM1P, CYCS, TYROBP, MDN1, ANKRD17, ABT1, RIPPLY2, HMG20A, ULK3, SPINK7, DEPDC5, FGFR1OP2, SF3A3, CCDC27,
QSER1, PIGM, TMEM179B, MCTS1, VEZF1
